# cytidine metabolic process

Organism: Rattus norvegicus
Source: Gene Ontology annotations
Aspect: biological process
Evidence codes: IC inferred by curator

The chemical reactions and pathways involving cytidine, cytosine riboside, a widely distributed nucleoside.

Genes annotated directly (1):
- Apobec1 (apolipoprotein B mRNA editing enzyme catalytic subunit 1): involved in, IC PMID:10781591

Identifier: GO:0046087
Synonyms: cytidine metabolism
Parent terms: is a pyrimidine ribonucleoside metabolic process
